NKX1-1 (NK1 homeobox 1)
Homo sapiens, ChEA3 tissue library, retina

Content: genes co-expressed with the factor in samples of this tissue

Co-expressed genes (300):
CSNK2A3, CTD-2651C21.3, GPR151, VDAC1P7, H1-6, CTD-2285G11.1, GS1-111G14.1, RP11-71H17.1, CTD-2266L18.1, RP11-746P2.3, RCC2P6, RP11-224O19.4, LDHAL6FP, RP11-39E3.5, AC064850.4, RP11-392O18.2, RP11-430C7.2, RP11-39E3.4, SETP10, AC073415.2, RP4-595K12.1, POGLUT2P1, GAPDHP62, SUMO2P14, RP11-384B12.2,
RSL24D1P3, RP11-340I6.6, RP11-810D13.1, RP11-556G22.1, RP11-5A11.2, RP11-508N12.3, AC055733.1, RPL7P39, RP11-313C15.2, RP11-63K6.1, RP11-144O23.22, TAS2R63P, CNN2P10, RP11-449H3.2, RP11-119H12.4, DUTP1, EDDM3CP, AURKAP1, PPIHP1, CCNL2P1, RP11-345I18.4, RP11-627K11.3, FMO10P, ABT1P1, MTCO3P15,
TPMTP2, RP11-310A13.2, RP11-956A19.1, RP11-10A2.1, ZNF602P, PTP4A2P2, CTD-2108O9.4, RP11-478C6.2, RP11-819M15.1, EIF1P1, RP11-33E24.3, RP11-293A21.2, RBM22P4, RP11-369K16.1, RPL12P31, RP13-225O21.5, RP11-529H22.1, RP11-115A14.1, SLC66A2P1, RP11-2H8.4, RP11-641C17.4, RP11-293G6__B.8, RP11-651K21.1, RP11-673D15.8, RP11-295P9.2,
OSTCP8, EIF4A1P11, FMO8P, RP4-533D7.3, RP11-214O14.1, RP11-746P2.6, RP3-520B18.1, COQ10BP2, IFIT1P1, IL2, RPS7P15, RP11-708L7.9, GS1-124K5.8, EDAR, RP4-735N21.1, RP11-384B12.3, CTD-2007F2.1, RP11-278C7.2, RP11-608O8.2, RP11-52I18.1, CHCHD4P5, RP11-207F8.1, RPL12P25, EGLN3P1, RP3-476K8.4,
RP11-577H5.1, KRT8P29, RPS2P41, HSPA8P3, ROBO2P1, RP11-173E2.1, KNOP1P4, CTC-422A18.2, HAUS1P3, RP1-62D2.4, RP11-474L11.5, RPL35AP23, RPSAP16, RP1-66H9.1, RP11-479I16.2, RP11-87O11.1, MORF4L1P1, NMD3P1, RP4-800M22.4, RP1-39G22.4, ACTL8, VDAC2P2, TRIM60P17, DHFRP2, RP11-631M21.7,
RP11-458I4.2, RP11-271C24.3, SRP72P2, SMIM11P1, RP11-423F24.3, KARS1P1, RP11-801G16.2, CYCSP29, DUTP7, RP11-365D9.1, ARL2BPP4, RP5-916O11.3, EIF2S3B, AC005741.2, PRR23B, RP11-568G11.5, TGIF2P1, RP11-378J18.6, RP11-18B3.2, RP11-390G14.1, RP11-445P19.2, RP4-668E10.3, OR13A1, RPL4P2, RP11-641C17.3,
TAS2R50, RP11-398A8.2, AC005042.2, KRT18P63, NDUFAF4P4, RP11-588D3.1, ANKRD61, SMCO3, CRISP2, RP11-360D2.1, BRD7P4, RP11-49G2.4, PHB1P4, UROC1, RP11-367O10.1, NUDT19P5, KRR1P1, RP4-814D15.1, LRRIQ3, NIPA2P1, RP11-119H12.5, NRBF2P5, AC080002.1, RPL7L1P2, RP11-422P24.9,
DPRXP2, RP11-32P22.1, ACRV1, FAM217A, MTATP6P15, FMO11P, SHISAL2B, AC090945.1, DNAJC19P1, RP11-567G24.1, RP11-723O4.6, FRG1KP, RNF138P1, ADH5P3, HMGN1P15, AC007256.5, MARK2P15, RP11-210N13.1, RP11-677N16.1, RP11-393M18.5, RP11-484D2.3, RP11-573M3.3, RP11-477E3.2, AKR7A2P1, C9orf43,
RP11-307N16.6, OSBPL9P4, RPL30P7, YPEL5P2, CFAP100, TAS2R46, AC006499.4, RP4-814D15.2, TAS2R12P, RP11-506H20.2, MTND5P40, TXNP6, MTND1P36, PABPC1P1, RP11-504G3.4, DDX18P5, RIPPLY2, RP3-425C14.6, PGAM1P10, PRELID1P3, RP11-173G21.1, ATP5PBP4, MTCO1P15, TRBV29OR9-2, CBLIF,
RPL29P14, OSBPL9P5, RP11-499P1.1, RP11-702C7.1, RPL5P8, TUBA3D, HINT1P2, RP11-27I1.4, COLEC11, C3orf80, U91328.2, PNPT1P1, KRT8P4, SETP5, RP5-966M1.7, FOXD4, SSXP10, FXNP2, AC090625.1, RP11-270L13.1, RP1-179N16.3, RP11-324E6.4, CRYZP2, RP11-777F6.3, RP11-532F6.2,
CTC-422A18.1, AP004290.1, RP11-165N19.2, HMGN2P27, HMGB1P46, AC073410.1, RP11-296O14.2, MROH9, RP11-568G11.4, RP11-337A23.5, FCF1P5, RP11-491H9.4, CLDN20, RP1-228P16.1, RP11-406H23.5, RP4-668E10.2, C6orf118, RP11-262H14.5, RP11-406A20.5, TAS2R13, VWC2L, H4C10P, AC018463.4, ZC3H11B, AC068135.1,
RP3-419C19.3, LIPT2, ARHGAP19-SLIT1, NUDT19P4, AC083875.2, OR4F3, MAP6D1, SNRPBP1, RAP1BP2, CTD-2302E22.5, ZNF485, ETV3L, EEF1A1P32, MTATP6P30, RP11-381E24.1, RBBP4P1, RP11-365D23.2, NUPR2, RP11-477L16.2, ZSCAN12P1, RP11-1174L13.2, RP3-366N23.4, DPRXP1, RPL23AP67, FABP7P1
